microRNA set: MORC4
Species: Homo sapiens
Database: miEAA, miRTarBase mature

microRNAs (32):
- hsa-miR-6883-5p
- hsa-miR-6133
- hsa-miR-8085
- hsa-miR-6127
- hsa-miR-124-3p
- hsa-miR-4311
- hsa-miR-4773
- hsa-miR-4510
- hsa-miR-6785-5p
- hsa-miR-3925-5p
- hsa-miR-6834-5p
- hsa-miR-6804-5p
- hsa-miR-4644
- hsa-miR-4728-5p
- hsa-miR-149-3p
- hsa-miR-6129
- hsa-miR-6797-5p
- hsa-miR-6863
- hsa-miR-6875-5p
- hsa-miR-4710
- hsa-miR-26b-5p
- hsa-miR-6130
- hsa-miR-6731-5p
- hsa-miR-4739
- hsa-miR-185-5p
- hsa-miR-3126-5p
- hsa-miR-1249-5p
- hsa-miR-6760-5p
- hsa-miR-193b-3p
- hsa-miR-4306
- hsa-miR-1321
- hsa-miR-4756-5p
